Organism: Homo sapiens
Source: Enrichr library Disease Signatures from GEO up 2014
Set type: genes differentially expressed in disease samples or models against controls
Resource: http://www.ncbi.nlm.nih.gov/geo/

Genes (300):
ABCC10, ABI2, ACO1, ACVR2A, ADAR, ADCY1, ADNP, ADNP2, AGGF1, ANAPC16, ANKRA2, ANKRD60, APC, APOL6, APOM, ARF2P, ASB4, ATP13A4, ATP5PD, ATP6V1G1, ATXN7, ATXN7L3B, BAZ2B, BCL9, BIRC6,
BLOC1S4, BMPR2, BMS1, C12orf57, C1orf50, C2orf42, C5orf24, CACNA1A, CACYBP, CARD8, CCDC157, CCDC197, CCDC9, CCNH, CD47, CD55, CDC23, CDC42SE1, CDC73, CEP350, CERK, CLIC1, CLK4, CLPX, CNBP,
CNN2, CNNM2, COL4A1, COMTD1, COPS6, COX5B, COX6C, COXFA4, CREBRF, CSRNP1, CTCF, CTDSP2, CUTA, CYP51A1, DCAF5, DEDD2, DHX33, DNAJC9, DNMT3L, DPAGT1, DR1, DSG1, DTNBP1, DTX3L, ECPAS,
EDA, EEF1A1, EEF1B2, EEF1D, EEF1E1, EEF2, EIF1AD, EIF2A, EIF3A, EIF4G2, EIF5, ELAC2, ELOC, ELP1, ELP4, EMB, ERCC1, EXOC8, FAIM2, FAM171A2, FASTKD5, FAU, FBXO11, FGFR3, FOXRED1,
GANAB, GAS5, GON4L, GPBP1, GPR161, GPRC5A, GRAPL, GSPT1, H2BC12, HAPSTR1, HMG20A, HNF4A, HNRNPM, HRH3, HSDL1, HYLS1, IFT46, IFT88, ITPK1, KCMF1, KLC1, KLHL15, KLHL28, LAMC1, LDHA,
LINC00667, LOC153546, LOC728730, LRPAP1, LRRC40, LRRC49, LRRTM3, LTA, MAP1LC3A, MAPT, MARCHF6, MBD5, MDFIC, MED26, MEF2A, METTL9, MGC27345, MID1, MKKS, MLLT6, MRPL50, MSI2, MTMR10, MYORG, NAB1,
NDUFB5, NDUFB9, NDUFS2, NDUFS8, NEK1, NHLRC2, NOP56, NRDE2, NUFIP2, NUP88, OPALIN, OST4, OTUD1, PCNT, PDE12, PELI1, PELI3, PFDN5, PFKL, PGAP3, PLA2G6, PLAA, PNKP, PNPO, POT1,
PPME1, PPP3R2, PPP6C, PRKACA, PROM2, PSMB4, PSMB6, PSME1, PTGER3, PTPRN, PUM1, PVT1, RBBP8, RBM33, RHOBTB3, RHOT1, RICTOR, RIDA, RLIG1, RNF10, RNF121, RPL11, RPL13, RPL13A, RPL27,
RPL30, RPL32, RPL35, RPL35A, RPL39, RPL4, RPL41, RPL9, RPLP0, RPS11, RPS12, RPS13, RPS16, RPS17, RPS20, RPS3, RPS4X, RPS6, RSBN1, RSRC2, RTL10, RTRAF, RWDD4, SAP130, SART3,
SCFD2, SEC14L2, SEC16A, SEC61B, SERF2, SERPINB1, SERTAD1, SETD1B, SF3A3, SIK3, SIRT7, SKP1, SLC12A2, SLC22A15, SLC25A16, SLC35A1, SLC36A1, SLC71A1, SMARCA2, SMARCE1, SOD1, SON, SP100, SPRYD4, SRL,
STAU1, STX17, SYNJ2, TAF1, TARS1, TIPARP, TMEM192, TMPRSS15, TMX2, TNRC18, TNRC6B, TOMM5, TOX4, TRAPPC3, TRIM15, TRIM41, TRIP10, TRIR, TTF1, UBA52, UBAP2L, UBE2B, UBE2K, UBN2, UBQLN2,
UBQLNL, UBR5, UBXN2A, UBXN7, UMOD, UMPS, URM1, VPS13C, VPS41, WAC, WWC1, XRCC2, YBEY, YLPM1, YY1, ZBTB10, ZC3HAV1, ZFYVE27, ZHX2, ZNF124, ZNF136, ZNF248, ZNF507, ZNF844, ZSCAN30

Gene list: Monoclonal gammopathy of undetermined significance (MGUS) GSE5900
Study: GSE5900
